PMC9232687-13238 2021 887 MOESM3 ESM.xlsx-37 KD sgCDC20 Vs sgNTC-Differentially Expressed Genes DEGs Upon CDC20 Knockdown Under 37 Culture AR
Homo sapiens, Enrichr library Rummagene transcription factors

Study: PMC9232687
Set type: gene sets mined from supplementary tables of open-access papers
Resource: https://rummagene.com/

Genes (1083):
AMIGO2, KRT15, CTPS1, PLXDC1, CLSTN3, ADK, ANGPTL4, NTSR1, PITPNM2, ADGRG6, NFASC, JPT1, PARP10, SHOX2, FAP, CXCL3, RAB21, INHBA, PKDCC, ARHGAP28, CYGB, OLFML1, HSP90AA1, TMEM132B, EMC7,
KCNJ2, PTPRS, PIANP, OLFML2A, LRIG3, RNF144A, MTMR11, IER5L, TRANK1, POP1, POLR2L, CASP7, SLC22A17, AASDH, KLHL4, TCF21, FAM193B, TMEM44, CDH6, TTLL11, GLTP, LRIG1, NAPG, SLFN13, CTSC,
DUSP1, DDT, DDAH1, OBSL1, VCAN, TP53, SAT1, DPF3, RAB27B, IGFBP7, MAFF, WDR44, ITGA11, NHSL3, NDFIP2, VAT1L, PCDHGB6, ERAP1, TSPAN13, TBC1D4, TGFB2, EIF2S1, SLC4A3, ETS2, EPOR,
OPCML, TGFB3, DDIT4, RAP1GAP2, LGALS3BP, LRRN1, PRKCZ, CHST3, ENPP2, ITGA7, GAA, IFIT1, PPL, HIC1, OLFM2, SYNGR3, CRHBP, LAMA5, KCNH3, SNU13, SEMA3D, FADS1, LGALS3, TMX2, MFAP5,
NFATC4, TMEM200B, DCBLD1, NYAP1, DAAM2, KAZN, ARRDC4, EFS, SIPA1, MMP2, RFK, ELAC2, SLC14A1, ITGA10, SYNE2, PTGS1, ZMPSTE24, NINL, CHSY3, ZIC1, TLR4, CDH10, PCDH10, SERPINE2, IL7R,
BCL6, SH3RF2, MYLK, RAPH1, SAMHD1, DUSP4, NAV3, PCDH18, WNT5B, EMX2, EBF1, C1QTNF1, FRZB, DUSP3, SFXN5, FOXF1, TMEM171, AHR, ST8SIA1, HSPG2, KRT8, NEDD9, EIF2B3, PLSCR4, CAVIN3,
UGCG, CRYAB, CD274, MAP2K3, SEZ6L2, DCC, FBLN1, SIRAL2, TAGLN3, ULBP3, HPCAL1, DNMT3A, PPP2CB, KLHL3, SLC6A9, NKX2-6, DGKA, TMEM267, SCUBE3, WNT7B, SOCS1, EPHA7, TRPV4, PTN, CHST11,
FBLN5, ARL4C, DOCK6, IL11, NME1, G0S2, DNAJC15, HMOX1, SEMA3F, PLEKHB2, PRICKLE1, MARS2, TOX2, VASN, PAMR1, PARP8, CRYBG1, GAP43, APOL1, DPH3P1, CSDC2, EVA1A, COL6A1, ZIC2, MTUS1,
MACROD1, ZNF469, PUM3, POLR2K, COL4A2, BDKRB2, ACKR3, HCCS, ANXA2P2, NPTXR, IL1R1, TMOD3, TLE1, SPP1, EPB41L3, DENND3, DCHS1, TPM1, HMGB2, FAXDC2, DDA1, AFAP1L1, KIAA1549L, ADARB1, PRNP,
LRP12, SOAT1, MN1, TMEM119, ITPKB, IGFBP6, ACACB, NDUFAF2, AHNAK2, RAB3B, PODN, RNF14, IMPA2, TINAGL1, OXTR, EZR, PDGFA, NFATC1, MAB21L2, KPNA4, LRRC17, ADAMTS10, ADGRB1, ISYNA1, SEPTIN5,
IGFBP5, TCIRG1, FAM171A2, EFNB2, KRT18, SRGN, ABCA1, TP53I11, ZNF618, BRI3, VASH1, KRTAP1-4, GRPEL1, FAHD2B, DCLK1, HERC4, DNAJC2, RCOR2, SEPTIN6, NCLN, NREP, OSTF1, COL27A1, VGLL3, LDB2,
APOL6, NNMT, DZIP3, C1QL1, DYSF, ICAM1, KIF13B, SMAD3, LTBP3, KIF26A, SSH3, NIPAL3, ELOVL1, ARSI, FLT1, SORCS2, OLFML2B, DDX60, GNG7, TCEA3, RRP12, LOX, BMPER, ADM2, DACT3,
VCAM1, PSMD14, LPIN2, KREMEN1, PRRX2, LMX1B, ADAMTS14, CDC42EP5, FGD6, TMCC3, CEBPZ, NOP53, CCN4, SNTB1, CSRP1, ABI3BP, LTBP4, KRTAP1-1, GPATCH4, TNS3, ACTG2, FILIP1L, WDR19, DOCK10, ASS1,
NEDD4L, CDKN1B, COL3A1, CXCL5, ADRB2, ADAMTS1, PRKAR2B, HSPB8, TLE2, PLCH2, GDF5, TNFAIP8, RAB3IL1, FAM20C, RAP1GDS1, AMOT, NPTX1, UBA7, BCL3, SNX18, ZNF395, DTX3, IRF1, CD59, BAZ2B,
TUBB6, SORL1, NF2, EHD4, PCIF1, GNGT2, CFH, RHOB, SH3TC2, LNPK, SERPINB7, EDN1, MCFD2, PCBP3, FRMD5, SLC7A14, ASAP3, ADAMTS15, RRP15, TRPC4, KIF5A, SMIM13, CRIM1, WWTR1, SLC38A1,
COPZ2, RAPGEFL1, MT2A, CDCA4, JUNB, ESM1, SERTAD4, SYNDIG1, TPCN1, HIGD1A, HHIP, SLC4A11, NEGR1, SH3BP5L, CDH2, COL4A1, KANK2, CRABP2, MYPN, CPPED1, EHBP1L1, GAS6, SERPINB8, CAND2, TAGLN,
RNF152, PAWR, PLTP, DUSP5, APBB3, AFF3, PGF, DNM1, NFATC2, TMEM65, SPON2, PLP2, GALNT6, RCN3, PAN2, TCF7, SGK1, SOX4, MACIR, DKK1, KIFC2, TNFRSF10B, ITGA6, PDGFRL, PDZRN3,
ADTRP, SORD, PICALM, TM2D2, TRNP1, CBS, TCEA2, DRP2, CASP3, ADA, TNFRSF10D, SLCO3A1, CXCL2, KRTAP1-5, SEMA6B, CREB5, GLIS2, KCND1, SCFD2, CDH4, SPRY4, PLXNA2, AHRR, MARCHF4, SPOCK1,
SLC29A2, SATB1, GBP1, MOB3C, CSMD2, RGL1, WEE1, GLI3, NETO1, MEIS3P1, BCCIP, UHMK1, ELL2, TIMM8A, MIGA1, KCNQ3, CHD3, PSMB10, PLEKHA4, BCORL1, L1CAM, LRRC8A, IL6R, CLTB, PHC1,
MAMDC2, FHL2, SLC1A3, GLIPR2, CCDC8, MMP19, NHS, PTK7, ASPH, ARHGEF40, KCNK3, PLA2G15, SACK1G, COL5A3, MSX1, CEMIP, CHST2, IRF2BPL, XDH, DSP, NIBAN1, SETD7, SV2A, DDX21, C1RL,
NFIX, PROCR, IGDCC4, SYTL3, DCBLD2, AOX1, FOSL1, LOXL4, PDE1C, DPH3, E2F7, NES, PA2G4, ARRB1, ABTB1, ITGA3, EGR1, PAK1IP1, STYK1, MAP3K12, PSMD2, SSR3, PIEZO1, NRIP3, BEST1,
POLR3G, CCDC9B, SNED1, IFITM3, PLA2G4A, SMURF2, PKNOX2, SH3RF1, CXCL1, ATP6V1H, SPINT1, SDHB, ANK3, LXN, CD151, KAZALD1, ULBP1, DNER, RELN, TAGLN2, ANGPTL2, CCND2, TNNT1, SERPINE1, EMILIN1,
TTLL3, IPO5, PDGFRA, PNP, CD44, ID3, ARHGAP32, EPHB3, UACA, PEA15, SLC35F3, BCAR3, TIMP3, DIAPH3, SLC43A2, TBX3, PDE4A, USP28, MAP1LC3B, MRGPRF, JUND, PARP14, PTPRN, PLD2, LIN7C,
THEMIS2, COLEC12, SLFN11, CCN2, TMEM132D, YBX3, NRG1, CD40, RGS5, KIRREL3, VWA5A, SEL1L3, HSD3B7, MYOCD, BMF, GLI1, LCN9, SEMA6C, APBA1, MSN, SAMD9L, NPR3, CYP26B1, SHC2, PEG10,
INKA2, SH2D5, ITGB4, CHST1, KLHL21, FGF1, HCFC1R1, FXYD5, CNTN3, RHOC, GPN1, PPIF, EVL, FGF2, ADGRB3, STK36, KLF10, CPT1C, ZCCHC24, GLIPR1, ATP13A2, CDC25B, BCAM, CLMN, HBEGF,
HSP90AA4P, ECHDC2, NFKBIA, AP1S2, GASK1B, FAHD2A, TGIF1, CYB5R1, COBLL1, PRDM16, ZNF608, PYCR1, SBDS, VWA1, CAP2, ULBP2, MT1X, TSC22D3, TSKU, PPME1, ZNF362, GXYLT2, SLIT2, SCG2, GTPBP4,
HAS3, MEIS3, CPNE2, CA11, CLU, DTX3L, LMO7, ALCAM, DENND2A, SOD3, GFOD1, GSTM2, PRRX1, FARSB, SELENBP1, ICAM5, RUNX2, SHISA4, KLF13, CRMP1, GLA, ZNF503, CADM4, FAIM2, NCAM2,
LAMC2, MRPL18, PDE7B, ENC1, WNK4, PHYKPL, DPYSL3, INTS13, CHD2, SMAD1, GBP2, NRP2, CYCS, GADD45A, H1-0, IDH3A, RBPMS2, PROSER2, SNX9, S1PR1, SHANK3, LHPP, GALM, MAN1A1, ADGRL4,
PLSCR1, LIMD2, PIK3C2B, SYNGR1, EXTL1, STC1, PADI2, NYNRIN, SMTN, SLFN12, TNFRSF10C, PORCN, KRT7, COL8A1, FBXL16, PKNOX1, S1PR2, MAF, FAT1, BCL2L11, RELB, C1QTNF6, TMCO4, IFT172, SIX4,
PDGFRB, RGS2, KRTAP1-3, MGAT5, RARG, SLC12A7, MEGF6, SSBP2, ADGRA2, ST6GAL2, DNTTIP2, TOR4A, TAMALIN, TRIM56, SULF2, PLAUR, TSPOAP1, CLCA2, PRDM8, CD37, GRK5, MMP16, STRA6, GSE1, VDR,
GPR162, MGAT3, CD109, UBASH3B, CDK6, CACNA1H, ZNF185, DHRS3, TNFRSF19, SDAD1, SERTAD1, CPED1, ENDOV, PCDHGC4, CSF1, LITAF, TNS2, AZIN2, THBS1, KRT33A, ATP6V1G1, SLC2A1, PLEKHA6, ZSWIM4, DDX10,
LMBRD2, CACNG7, LAMA4, PPP2R2A, SGMS2, ALG8, MDK, CAPG, LDLR, PTPRU, IRS2, ARHGEF4, PHGDH, C1QL4, EFNB3, BCAP31, MME, CNTLN, GALNT5, ZMIZ1, MYLIP, IMP3, TNRC18, NR2F1, CCND1,
CEP170, B4GALNT1, BCL9, STAT2, DNALI1, CCDC85C, TRO, TBX1, BNC2, PNPLA7, MRTO4, SOX12, TRIM62, LPAR1, CTDSP1, RGS4, PCDH7, F2RL2, GAS1, DOCK5, IFRD2, MEST, COL16A1, SLC7A5, LPIN3,
PIM1, ATP2A3, SLC30A1, SEMA5A, TPBG, TIPE1, ZBED3, LETM1, H2BC13, CEBPD, SEMA7A, NHSL2, PHLDB2, PLPP3, CTDSP2, MAGEB6B, PCSK1N, GRAMD1B, THY1, TM4SF1, H6PD, TBC1D2, CLEC11A, IGFBP3, APOL2,
RGS17, HTRA3, DLX1, COL6A2, LIF, GBP3, MFAP4, ODAD2, VANGL2, NRK, NLRC5, MET, CHRD, PLAT, ELF2, LEPROTL1, NT5E, EFHC1, PODXL, PHLDA1, PLA2R1, KIF26B, PRKAG2, FLNC, CD82,
PRSS12, PALM, TMEM47, WWC1, BDNF, TNFRSF10A, NCAM1, NOTCH3, MMP1, JAG1, NHERF2, DIRAS1, COL1A1, PTGER2, FMN1, RCAN1, PRRT2, SETBP1, SUGCT, HELZ2, PTX3, EBNA1BP2, ADAMTS18, BMPR1B, SHROOM3,
DUSP7, PLXNA4, PARP9, ADAM23, IFITM1, PKP4, OGFRL1, JAKMIP2, BACE2, OBSCN, ZNF436, MAGEB6, PDCD1LG2, ARNT2, SVIL, FIBIN, MOB1B, DUSP6, COMMD8, PALM3, CDKN1C, CCL2, ROBO3, FN1, ADAM33,
MFSD2A, COL12A1, RUNX1T1, ZNF853, UAP1, SFRP1, SCARA3, MBP, PLOD2, KLF2, ARHGDIB, PWWP2A, SREBF2, IFIT3, TNFRSF12A, GLT8D2, MOXD1, DDTL, ETV1, FAM167A, TUFT1, PPARA, SIX1, EIF3J, RAB15,
ANKRD1, MAP3K20, ATP6V1D, HAPLN1, ITM2C, EBF4, SALL2, TRH, NALCN, SCD, NTN4, NIP7, SGTB, FAS, PSME1, ARHGAP22, GRB14, THBS2, UBE2L6, INPP4B, COL5A2, SYT11, COL18A1, IFT140, LRATD1,
COL6A3, CACNB3, AURKA, PTCH1, WSB2, NCEH1, CCDC102A, EEA1, CAMK1D, F2RL1, TM7SF2, MDGA1, PXYLP1, ZNF521, DYNC1H1, THBD, MOK, DOCK11, MICAL2, AGTR1, ODC1, RRP1, HK2, PCOLCE, CENPT,
RNF157, KCNK2, SOBP, CPXM1, FBXO32, ANXA2, NACAD, SPRYD7, TAF13, OCIAD2, DENND2B, ROR2, KRT19, NEK7, CELSR2, IFI35, PRPS1, COA4, JCAD, FLRT2, NFKB2, UNK, SEMA4G, CLDN11, ASXL3,
GALNT15, EPB41, GALNT14, CNIH3, RGMA, PTGIS, SLFN12L, SHTN1, CXCL6, VEGFA, TMEM245, SREBF1, CCDC86, SLC25A30, TLL2, PCDHGB4, INAFM2, MTHFR, ATP8B3, SERPINF1, CALM2, IFIT1B, OLFML3, EFNA2, RELT,
MACROH2A2, POLR1F, PVR, CHN1, DSCAM, DAGLB, MTAP, GPC6, DPP7, ZIC5, ANXA1, KSR1, SECTM1, OSTM1, RGMB, SPRYD3, TMEM130, FADS2, EPB41L4B, MEIS3P2, NOG, FAM43A, IL17RC, MAP1LC3B2, BICC1,
GAL3ST4, SOCS3, HAS2, PBX1, RRAS2, ALDH1L2, DKK2, KNDC1
